ManR iModulon
Bacillus subtilis 168, iModulonDB, dataset modulome

Regulator: ManR
Category: Carbon Metabolism
Overlap with the known regulon: precision 100%, recall 100%
Method: independent component analysis of an RNA expression compendium
Expression variance explained: 0.50%

Member genes:
- manR (BSU_12000): transcriptional activator, PRD-type [Carbohydrate transport and metabolism]
- manP (BSU_12010): mannose-specific [[category|SW 1.2.2|PTS]], EIIBCA [Carbohydrate transport and metabolism]
- manA (BSU_12020): mannose-6-phosphate isomerase
- yjdF (BSU_12030): unknown [Function unknown]
